# vesicoureteral reflux

Organism: Mus musculus
Source: Alliance of Genome Resources disease annotations
Evidence codes: IEA electronic annotation; TAS traceable author statement

A ureteral disease characterized by backward flow of urine from the urinary bladder into the ureter.

Associated genes (14):
- Tnxb (tenascin XB): implicated via orthology, IEA based on TNXB (Hsa)
- Robo2 (roundabout guidance receptor 2): implicated via orthology, IEA based on ROBO2 (Hsa)
- Upk3a (uroplakin 3A): implicated, TAS (Upk3a<tm1Tsun>) PMID:11085999
- Havcr1 (hepatitis A virus cellular receptor 1): marker via orthology, IEA based on HAVCR1 (Hsa)
- Timd5 (T cell immunoglobulin and mucin domain containing 5): marker via orthology, IEA based on HAVCR1 (Hsa)
- Agtr2 (angiotensin II receptor, type 2): implicated via orthology, IEA based on AGTR2 (Hsa)
- Igf1r (insulin-like growth factor I receptor): marker via orthology, IEA based on IGF1R (Hsa)
- Timd2 (T cell immunoglobulin and mucin domain containing 2): marker via orthology, IEA based on HAVCR1 (Hsa)
- Timd6 (T cell immunoglobulin and mucin domain containing 6): marker via orthology, IEA based on HAVCR1 (Hsa)
- Agtr1b (angiotensin II receptor, type 1b): marker via orthology, IEA based on AGTR1 (Hsa)
- Agtr1a (angiotensin II receptor, type 1a): marker via orthology, IEA based on AGTR1 (Hsa)
- Csf1 (colony stimulating factor 1 (macrophage)): marker via orthology, IEA based on CSF1 (Hsa)
- Sox17 (SRY (sex determining region Y)-box 17): implicated via orthology, IEA based on SOX17 (Hsa)
- Ifng (interferon gamma): implicated via orthology, IEA based on IFNG (Hsa)

Further genes annotated to more specific terms (11):
- Dstyk (dual serine/threonine and tyrosine protein kinase)
- Pax2 (paired box 2)
- Mmp9 (matrix metallopeptidase 9)
- Nrip1 (nuclear receptor interacting protein 1)
- Zng1 (Zn regulated GTPase metalloprotein activator 1)
- Lifr (LIF receptor alpha)
- Bmp4 (bone morphogenetic protein 4)
- Hspa1b (heat shock protein family A (Hsp70) member 1B)
- Tbx18 (T-box18)
- Chrna3 (cholinergic receptor, nicotinic, alpha polypeptide 3)
- Timp1 (tissue inhibitor of metalloproteinase 1)

Identifier: DOID:9620
Synonyms: vesico-ureteral reflux; vesicoureteral reflux 1; VUR; VUR1
Parent terms: is a ureteral disease; is a bladder disease
Child terms with annotated genes: congenital anomalies of the kidney and urinary tract (11)
